Organism: Homo sapiens
Source: Enrichr library Elsevier Pathway Collection
Set type: genes taking part in a curated pathway
Resource: http://www.transgene.ru/disease-pathways/

Genes (67):
- AGER (advanced glycosylation end-product specific receptor)
- AKT1 (AKT serine/threonine kinase 1)
- CAT (catalase)
- CDC42 (cell division cycle 42)
- CDKN1A (cyclin dependent kinase inhibitor 1A)
- CDKN2A (cyclin dependent kinase inhibitor 2A)
- CSF2 (colony stimulating factor 2)
- CXCL8 (C-X-C motif chemokine ligand 8)
- EGR1 (early growth response 1)
- ELK1 (ETS transcription factor ELK1)
- FOS (Fos proto-oncogene, AP-1 transcription factor subunit)
- FOXO3 (forkhead box O3)
- GCLC (glutamate-cysteine ligase catalytic subunit)
- GCLM (glutamate-cysteine ligase modifier subunit)
- GGPS1 (geranylgeranyl diphosphate synthase 1)
- GNAQ (G protein subunit alpha q)
- GSR (glutathione-disulfide reductase)
- GSTA2 (glutathione S-transferase alpha 2)
- HMGB1 (high mobility group box 1)
- HMOX1 (heme oxygenase 1)
- HRAS (HRas proto-oncogene, GTPase)
- IL1B (interleukin 1 beta)
- IL6 (interleukin 6)
- IRAK1 (interleukin 1 receptor associated kinase 1)
- IRAK4 (interleukin 1 receptor associated kinase 4)
- ITPR1 (inositol 1,4,5-trisphosphate receptor type 1)
- JUN (Jun proto-oncogene, AP-1 transcription factor subunit)
- KRAS (KRas proto-oncogene, GTPase)
- MAP2K1 (mitogen-activated protein kinase kinase 1)
- MAP2K2 (mitogen-activated protein kinase kinase 2)
- MAP2K3 (mitogen-activated protein kinase kinase 3)
- MAP2K6 (mitogen-activated protein kinase kinase 6)
- MAP3K1 (mitogen-activated protein kinase kinase kinase 1)
- MAP3K7 (mitogen-activated protein kinase kinase kinase 7)
- MAPK1 (mitogen-activated protein kinase 1)
- MAPK3 (mitogen-activated protein kinase 3)
- MMP1 (matrix metallopeptidase 1)
- MMP14 (matrix metallopeptidase 14)
- MMP2 (matrix metallopeptidase 2)
- MYD88 (MYD88 innate immune signal transduction adaptor)
- NBN (nibrin)
- NFE2L2 (NFE2 like bZIP transcription factor 2)
- NFKBIA (NFKB inhibitor alpha)
- NQO1 (NAD(P)H quinone dehydrogenase 1)
- P2RY2 (purinergic receptor P2Y2)
- PAK1 (p21 (RAC1) activated kinase 1)
- PARP1 (poly(ADP-ribose) polymerase 1)
- PDPK1 (3-phosphoinositide dependent protein kinase 1)
- PLCB1 (phospholipase C beta 1)
- PTK2B (protein tyrosine kinase 2 beta)
- RAC1 (Rac family small GTPase 1)
- RAF1 (Raf-1 proto-oncogene, serine/threonine kinase)
- S100A12 (S100 calcium binding protein A12)
- S100B (S100 calcium binding protein B)
- SIRT1 (sirtuin 1)
- SIRT6 (sirtuin 6)
- SOD2 (superoxide dismutase 2)
- SRC (SRC proto-oncogene, non-receptor tyrosine kinase)
- TGFB1 (transforming growth factor beta 1)
- TIRAP (TIR domain containing adaptor protein)
- TLR4 (toll like receptor 4)
- TNF (tumor necrosis factor)
- TP53 (tumor protein p53)
- TRAF6 (TNF receptor associated factor 6)
- TXNRD1 (thioredoxin reductase 1)
- WRN (WRN RecQ like helicase)
- XRCC6 (X-ray repair cross complementing 6)

Gene list: Alveolar Epithelial Cell Dysfunction in COPD
